selenocysteine lyase activity
Arabidopsis thaliana, Gene Ontology annotations

Catalysis of the reaction: L-selenocysteine + reduced acceptor = hydrogen selenide + L-alanine + acceptor.

Identifier: GO:0009000
Parent terms: is a carbon-sulfur lyase activity
Aspect: molecular function
Evidence codes: EXP inferred from experiment; IDA direct assay; IEA electronic annotation

Genes annotated directly (2):
- CPNIFS (chloroplastic NIFS-like cysteine desulfurase): enables, IDA PMID:12427997; EXP PMID:16455656; IEA
- ABA3 (molybdenum cofactor sulfurase (LOS5) (ABA3)): enables, IDA PMID:15561708
